Transcription factor: E2F3 (E2F transcription factor 3)
Species: Homo sapiens
Database: ChEA3 tissue library, brain
Content: genes co-expressed with the factor in samples of this tissue

Co-expressed genes (300):
RANBP1 RPL36 RPS13 RPS21 DEK RPLP0P2 CTB-63M22.1 TYMS SNRPF PTMA ZNF90 DUT SNRPD1 HMGB1P5 RPL38 NACA4P RPL22 RPL12 AC016739.2 RPL35 RPL10A RPL17-C18orf32 RPL13 ANP32B EEF1B2
RPL23A RPL35A RPS20 RP11-621K7.1 AC006386.1 AC012005.1 NME2 TMA7 RPL17 CDT1 RPS23 RPL32 RPL24 RPS26 GCSH RPSA H3C12 RPL11 IGDCC3 RPS16 NUCLEOLIN RPS17 PCNA FBL AC010970.2
HNRNPM RPL12P38 RPS2 RPL28 IGF2BP1 EIF5AL1 RP11-452G18.2 RPS12 SELENOH LSM4 STAB1 RPL23 SRSF7 RPS28 AC018738.2 RP11-397K18.1 RPS25 RPL14 SNRPGP7 RPL23AP54 AC003958.6 RBMY2UP DNAJC19P3 RP11-373F14.1 RP11-147B8.3
CDY2B IGLJ4 RP11-1437A8.2 AC005042.1 AC006499.9 AC008622.1 AC010518.2 AC011380.1 AC012363.1 AC016734.1 AC022210.1 AC026449.1 AC055866.1 AC063956.1 AC063956.2 AC069499.1 AC073130.2 AC098784.1 AC104581.1 AC105009.1 AL135842.1 AL138751.1 AL158839.1 AL162426.1 AL356135.1
AP001888.1 CH17-184J24.5 CR759815.1 CR847794.1 CT476828.15 CT476828.7 CT476828.8 GU182339.12 GU182339.6 GU182343.5 GU182347.12 GU182352.6 GU182354.3 GU182354.5 GU182358.3 IGHD1-1 IGHD1-14 IGHD1-20 IGHD1-26 IGHD1-7 IGHD1OR15-1A IGHD1OR15-1B IGHD2-15 IGHD2-2 IGHD2-21
IGHD2-8 IGHD3-16 IGHD3-22 IGHD3-3 IGHD3-9 IGHD4-11 IGHD4-17 IGHD4-23 IGHD4-4 IGHD4OR15-4A IGHD4OR15-4B IGHD5-12 IGHD5-18 IGHD5-24 IGHD5-5 IGHD5OR15-5A IGHD5OR15-5B IGHD6-13 IGHD6-19 IGHD6-25 IGHD6-6 IGHD7-27 IGHVIII-22-2 MICG NMTRS-TGA3-1
RP1-66C13.2 RP11-145M9.2 RP11-157B13.10 RP11-324E6.8 RP11-467N20.8 RP4-655C5.7 RP6-166C19.18 RP6-166C19.23 TEX28P1 TEX28P2 TRBD1 TRDD1 TRDD2 TRDD3 USP9YP24 VN1R105P WI2-1043J20.1 XXBAC-BCX105G6.11 ZNF736P12Y IGHD2OR15-2A IGHD2OR15-2B GU182353.5 GU182355.5 IGHJ1P RP11-395E19.5
IGLV3-30 GU182360.3 KRT18P53 TSPY16P ELOCP12 ELOCP6 CT476828.1 CT476828.10 CT476828.12 CT476828.13 CT476828.14 CT476828.16 CT476828.17 CT476828.18 CT476828.19 CT476828.2 CT476828.23 CT476828.24 CT476828.25 CT476828.3 CT476828.4 CT476828.6 CT476828.9 RP11-453N3.7 AC018902.1
RP11-373F14.2 RP11-586K12.7 TSPY21P AL049872.1 REXO1L9P RP1-81D8.6 CTD-3216D2.4 IGKV2-36 RP11-163I18.2 TRBJ2-1 RP11-651H2.1 AC007322.5 RP11-564H18.1 AC009121.1 RP5-1021I20.7 ELOCP35 TSPY18P TSPY19P CH17-184J24.3 CH17-184J24.4 CH17-220P3.1 CH17-220P3.2 CH17-220P3.3 TRAJ25 TAAR7P
RP11-434J24.3 AC078974.2 RP11-468N14.3 MTND1P1 IGHV1-14 RP1-197O17.3 RP11-429G17.2 RP6-166C19.17 RP6-166C19.20 RP11-443C10.3 RP11-552E4.4 RP11-744J10.2 CT47A6 IGHVII-65-1 IGHV3-65 RP11-539E17.3 HSFY7P HSFY8P RFPL4AP7 RP11-726G23.6 IGKV2D-36 ZYXP1 ZNF736P4Y RP11-510N19.3 LCE3B
RAB9AP1 RAB9AP3 RP11-790L1.3 IGHVIII-67-3 RP11-313I2.6 IGHVIII-26-1 IGHVII-67-1 RP11-390C19.1 RP11-485B17.3 RP11-27G13.5 IGKV1OR2-11 IGKV1OR2-9 AC006445.1 AC010518.3 IGKV2-4 RP11-56L13.6 LL22NC03-102D1.16 RP13-324D24.1 LINC03052 RP11-467N20.11 RP11-417P24.1 IGLVVI-25-1 RP11-303G3.10 RP1-300I2.3 MTND2P3
IGHV1OR16-2 IGLJ5 RP1-43O17.2 RP3-433G13.1 DASS-397D15.5 IGHJ2P TRAPPC2P5 RP5-1193P9.2 IGHV1-68 CH17-60O17.6 RP11-413N13.1 GU182357.5 RP11-736K12.1 RP11-432M8.4 RP11-366N18.5 AC015818.6 GU182338.2 ELOCP13 IGKV3D-31 RP11-726G23.3 RP11-118E9.1 RP11-408E5.8 AC010655.1 HSFY6P RP4-655L22.5
